# rRNA catabolic process

Organism: Xenopus laevis
Source: Gene Ontology annotations
Aspect: biological process
Evidence codes: IEA electronic annotation

The chemical reactions and pathways resulting in the breakdown of rRNA, ribosomal RNA, a structural constituent of ribosomes.

Genes annotated directly (1):
- dis3.L (DIS3 homolog, exosome endoribonuclease and 3'-5' exoribonuclease L homeolog): acts upstream of or within, IEA

Further genes annotated to more specific terms (1):
rnf10.S

Identifier: GO:0016075
Synonyms: rRNA breakdown; rRNA catabolism; rRNA degradation
Parent terms: is a RNA catabolic process; is a rRNA metabolic process
Child terms with annotated genes: nonfunctional rRNA decay (1)
